FAXDC2
Homo sapiens, miEAA, miRTarBase mature

microRNAs (2):
hsa-miR-21-5p, hsa-miR-124-3p
